Organism: Homo sapiens
Source: miEAA, NPInter mature

microRNAs (8):
- hsa-miR-590-3p
- hsa-miR-370-3p
- hsa-miR-338-3p
- hsa-miR-500b-5p
- hsa-miR-362-5p
- hsa-miR-296-3p
- hsa-miR-6893-3p
- hsa-miR-491-3p

microRNA set: RP11-400F19.6
